skeletal muscle cell differentiation (GO:0035914)
Homo sapiens, miEAA, GO Annotations indirect mature

microRNAs (29):
- hsa-miR-100-5p
- hsa-miR-122b-3p
- hsa-miR-124-3p
- hsa-miR-130b-3p
- hsa-miR-142-3p
- hsa-miR-150-5p
- hsa-miR-17-5p
- hsa-miR-20a-3p
- hsa-miR-20a-5p
- hsa-miR-21-3p
- hsa-miR-23a-3p
- hsa-miR-330-3p
- hsa-miR-4258
- hsa-miR-433-3p
- hsa-miR-4713-5p
- hsa-miR-4727-5p
- hsa-miR-4769-3p
- hsa-miR-5001-3p
- hsa-miR-5088-3p
- hsa-miR-544a
- hsa-miR-570-3p
- hsa-miR-629-3p
- hsa-miR-6738-3p
- hsa-miR-6817-5p
- hsa-miR-6867-3p
- hsa-miR-7108-3p
- hsa-miR-7154-5p
- hsa-miR-8060
- hsa-miR-93-5p
